Set: gak
Species: Homo sapiens
Database: Harmonizome dataset GeneRIF Biological Term Annotations
Description: cyclin G associated kinase. In all eukaryotes, the cell cycle is governed by cyclin-dependent protein kinases (CDKs), whose activities are regulated by cyclins and CDK inhibitors in a diverse array of mechanisms that involve the control of phosphorylation and dephosphorylation of Ser, Thr or Tyr residues. Cyclins are molecules that possess a consensus domain called the 'cyclin box.' In mammalian cells, 9 cyclin species have been identified, and they are referred to as cyclins A through I. Cyclin G is a direct transcriptional target of the p53 tumor suppressor gene product and thus functions downstream of p53. GAK is an association partner of cyclin G and CDK5. Two transcript variants encoding different isoforms have been found for this gene. [provided by RefSeq, Nov 2013] (NCBI Entrez Gene Database, 2580)
Set type: biological term
Association: gene-biological term associations from literature-supported statements describing functions of genes
Measurement: association by literature curation

Genes (6):
RET, CLTC, DGKQ, HLA-DRA, IRAK4, GAK
